Organism: Mus musculus
Source: Gene Ontology annotations
Aspect: biological process
Evidence codes: IMP mutant phenotype

Genes annotated directly (1):
- Dspp (dentin sialophosphoprotein): acts upstream of or within, IMP PMID:26972716

GO term: negative regulation of growth plate cartilage chondrocyte proliferation
Any process that decreases the rate, frequency, or extent of the multiplication or reproduction of chondrocytes in a growing endochondral bone, resulting in the expansion of a cell population.
Identifier: GO:0061914
Parent terms: is a regulation of growth plate cartilage chondrocyte proliferation; is a negative regulation of cell population proliferation; is a negative regulation of organ growth
Regulates: negatively regulates growth plate cartilage chondrocyte proliferation
